Organism: Rattus norvegicus
Source: Gene Ontology annotations
Aspect: biological process
Evidence codes: IEA electronic annotation; ISO sequence orthology

Genes annotated directly (2):
- Sptbn1 (spectrin, beta, non-erythrocytic 1): involved in, IEA; ISO
- Tigd5 (tigger transposable element derived 5): involved in, IEA

GO term: central nervous system formation
The process that gives rise to the central nervous system. This process pertains to the initial formation of a structure from unspecified parts. The central nervous system is the core nervous system that serves an integrating and coordinating function. In vertebrates it consists of the brain, spinal cord and spinal nerves. In those invertebrates with a central nervous system it typically consists of a brain, cerebral ganglia and a nerve cord.
Identifier: GO:0021556
Parent terms: is a anatomical structure formation involved in morphogenesis; part of central nervous system morphogenesis
